Organism: Mus musculus
Source: miEAA, GO Annotations indirect mature

microRNAs (4):
mmu-miR-15a-5p, mmu-miR-204-5p, mmu-miR-24-3p, mmu-miR-34b-5p

microRNA set: propylene metabolic process (GO:0018964)
